water channel activity
Xenopus laevis, Gene Ontology annotations

Enables the energy-independent facilitated diffusion of water through a transmembrane aqueous pore or channel.

Identifier: GO:0015250
Parent terms: is a water transmembrane transporter activity; is a channel activity
Aspect: molecular function
Evidence codes: IEA electronic annotation

Genes annotated directly: enables, IEA (4):
aqp4.L, aqp8.L, aqp8.S, XB5993457.S
